Sordaria macrospora k-hell: curated Gene Ontology annotations
Source: UniProt-GOA
Evidence codes: EXP inferred from experiment; IDA direct assay; IMP mutant phenotype; ISS sequence or structural similarity

cytoplasm (cellular component, GO:0005737)
- ATG7 (Ubiquitin-like modifier-activating enzyme ATG7): located in, ISS
- ATG3 (Autophagy-related protein 3): located in, ISS
- LON2 (Lon protease homolog 2, peroxisomal): located in, EXP PMID:33530609
- ATG12 (Ubiquitin-like protein ATG12): located in, EXP PMID:27309377

membrane (cellular component, GO:0016020)
- pro11 (Striatin Pro11): located in, IDA PMID:14871953

peroxisomal matrix (cellular component, GO:0005782)
- LON2: located in, EXP PMID:33530609

phagophore assembly site (cellular component, GO:0000407)
- ATG7: located in, ISS

phagophore assembly site membrane (cellular component, GO:0034045)
- ATG12: located in, EXP PMID:27309377

vacuolar membrane (cellular component, GO:0005774)
- SMAC_04453 (Vacuolar membrane protease): located in, ISS

cell differentiation (biological process, GO:0030154)
- pro11: involved in, IMP PMID:14871953

sporocarp development involved in sexual reproduction (biological process, GO:0000909)
- pro11: involved in, IMP PMID:14871953

15-cis-phytoene synthase activity (molecular function, GO:0046905)
- SMAC_01277 (Bifunctional lycopene cyclase/phytoene synthase): enables, ISS

GTPase activity (molecular function, GO:0003924)
- TUBA (Tubulin alpha chain): enables, ISS

lycopene beta cyclase activity (molecular function, GO:0045436)
- SMAC_01277: enables, ISS
